Organism: Homo sapiens
Source: ChEA3, ARCHS4 co-expression library
Content: the 300 genes whose expression follows the factor's most closely across public RNA-seq samples

Co-expressed genes (300):
ZNF705B, ZNF705G, ZNF705A, MUC22, OR13C8, GJA1P1, RFPL4A, PRAMEF14, RFPL4AL1, TRIM43B, ZSCAN4, FAM90A28P, MBD3L3, HNRNPCL2, PRAMEF2, ZSCAN5C, PRAMEF28P, RPL12P14, PRAMEF12, TRIM49, PRAMEF10, TRIM53AP, TRIM53CP, SSU72L4, SNAI1P1,
TRIM43, PRAMEF8, PRAMEF13, TRIM49C, PRAMEF36P, PRAMEF7, SSU72L5, TRIM51BP, SSU72L2, KDM4E, TRIM51FP, RFPL4B, PRAMEF33, TRIM49D2, PRAMEF1, FAM90A27P, RFPL1, TRIM49D1, PRAMEF25, SSU72L6, DUXA, TRIM51, RBMY1HP, ZNF705D, MBD3L2,
PRAMEF11, PRELID3BP4, RPL39P26, FRG2EP, LEUTX, PRAMEF20, ZSCAN5DP, KLF18, GJA8, HNRNPCL4, GPR79P, MBD3L5, CCNA1, PRAMEF5, TRIM51CP, PRAMEF4, HNRNPCL1, ZSCAN5B, TRIM64, TRIM48, OR2C3, ZBTB45P1, ADAD1P2, PKD1L3, PDZK1P1,
UBTFL7, SCAMP1, ZNF735, PRAMEF15, PCBP2, DEFB109B, FAM90A12, OR5BK1P, HCG22, PRAMEF9, LRRC8E, C1DP2, C1DP4, RPL12P7, RPS2P52, DUXB, TRIM49B, LMOD1, TRIM64FP, SSU72P6, TRIM43CP, MTND5P9, BMS1P3, SSU72L3, PRAMEF26,
RFPL2, ZNF679, UBTFL3, PRAMEF34P, GOLGA8M, PFN1P3, GLUD1P6, PRAMEF6, PDZK1, SEPTIN14P8, GOLGA6L11P, FRG2B, KHDC1P1, RPEP6, BMS1P7, RPS20P21, CSPG4P11, TPRX2, HNRNPCL3, FRG2C, YTHDF3, MTND6P7, SPINK7, SPTLC1P1, PRAMEF22,
OR4C6, SNX18P3, UBTFL5, SLC6A16, FOXR1, SIGLEC22P, SEC16B, FAM91A1, TPRX1, OR6P1, OR2A1, ENPP7P4, FADS2B, FAM25A, PRAMEF27, SYNM, FAM90A24, ANKRD20A8P, DEFB131A, VENTXP6, ESX1, EIF4ENIF1, VPS11, TRAJ17, ZNF863P,
SSU72L1, OR2A42, ZNF512, DEFB109A, ABCB1, PRAMEF19, CYP4A26P, ACSM5P1, CEACAM20, FRG2, SMURF2P1, B4GALNT2, TRAPPC3L, MGAM2, UBXN8, PPP1R2, CLDN34, POLR1HASP, HMGN2P28, CSPG4P10, BEND7, DEFB109D, CD99P1, GIMD1, ANKRD20A3P,
MARK2P12, ZNF839, SERBP1P6, PFN1P6, HNRNPKP4, TPTEP1, SRP9P1, RPL21P75, PARGP1, RPL27P12, CALML3, TMED11P, THAP12P6, PDPK2P, CHMP4BP1, PRAMEF17, CALCOCO2, KLF17, CSPG4P13, CCDC169, PTCHD3P1, ENPP7P7, AKR1B15, OR8H1, PDIA3P1,
STRIP1, DPPA3P2, FAM25BP, TRIM64DP, KHDC3L, ACOT11, KHDC1L, BMS1P21, UBTFL2, WHAMMP2, CALR4P, DPPA3, GCOM1, SPMAP2, TEX9, ADAM32, PRAMEF18, RNASE4, ERP29P1, CFAP69, SNX18P26, BMS1P2, UBE2NP1, PPP1R2P1, MRPL35P3,
PDXDC1, WDR73, CSMD3, MAX, ANKRD18DP, LGALS9DP, MALL, SULT1A3, OFD1P6Y, KIF28P, HTRA4, TBC1D3C, TRIM64B, KIAA0040, ZIM3, ABHD16A, HTN1, FAM91A3P, ZNF280A, GOLGA8Q, RPL31P2, DPPA5, MTND4P31, SYNJ2BP-COX16, TRIOBP,
ATP5PBP4, POLDIP2, HMGB3P6, NBPF15, CAVIN2, ZNF717, ALX3, NBPF1, ANKRD20A17P, NACA2, GLIPR1L2, OR2A25, ALG1L3P, POM121L3P, OR7E29P, SRD5A1, TIGD1, MYZAP, ABO, GADL1, RPS17P15, TMEM212, RNASE3, PRAMEF30P, PUS7L,
ABCC6P1, PRSS51, HNRNPDP2, RUFY1, ALDH9A1, PRIM2, FBXO15, STXBP4, DDX11L9, ZNRF2P2, ANKRD20A5P, CFAP58, TSPAN33, LINC00680, BRD9P2, WHAMMP3, TRMT1, PRR23B, SHC4, MAP3K7CL, LDHAL6CP, UBTFL1, DDX11L10, CEP152, FIGLA

Transcription factor: ZNF705E (zinc finger protein 705E, pseudogene)
